Relations of Homo sapiens OR1A2 in curated interaction databases, through Pathway Commons

OR1A2 interacts with EMC4 (BioGRID) [PMID 33961781]; EMC8 (BioGRID) [PMID 33961781]; MINDY1 (BioGRID) [PMID 33961781].